negative regulation of cold-induced thermogenesis (GO:0120163)
Homo sapiens, miEAA, GO Annotations indirect mature

microRNAs (833):
hsa-miR-4272, hsa-miR-6856-5p, hsa-miR-6881-3p, hsa-miR-548f-5p, hsa-miR-3141, hsa-miR-548ar-3p, hsa-miR-320a-3p, hsa-miR-4704-3p, hsa-miR-6779-5p, hsa-miR-1273h-5p, hsa-miR-3119, hsa-miR-4451, hsa-miR-2467-3p, hsa-miR-188-3p, hsa-miR-485-5p, hsa-miR-146a-5p, hsa-miR-326, hsa-miR-3691-3p, hsa-miR-6884-5p, hsa-miR-338-3p, hsa-miR-1185-1-3p, hsa-miR-6732-3p, hsa-miR-6499-3p, hsa-miR-567, hsa-miR-5692c,
hsa-miR-152-5p, hsa-miR-138-5p, hsa-miR-4804-3p, hsa-miR-3142, hsa-miR-653-5p, hsa-miR-4494, hsa-miR-3129-3p, hsa-miR-3165, hsa-miR-6838-5p, hsa-miR-6761-3p, hsa-miR-4672, hsa-miR-548aq-3p, hsa-miR-296-3p, hsa-miR-6734-5p, hsa-miR-625-3p, hsa-miR-3125, hsa-miR-4782-5p, hsa-miR-4649-3p, hsa-miR-450a-1-3p, hsa-miR-4779, hsa-miR-5089-5p, hsa-miR-6510-3p, hsa-miR-4786-5p, hsa-miR-196b-5p, hsa-miR-155-3p,
hsa-miR-92b-3p, hsa-miR-1468-3p, hsa-miR-6817-5p, hsa-miR-604, hsa-miR-548s, hsa-miR-670-5p, hsa-miR-3150b-3p, hsa-miR-3156-3p, hsa-miR-101-3p, hsa-miR-133a-3p, hsa-miR-4756-5p, hsa-miR-765, hsa-miR-1258, hsa-miR-4660, hsa-miR-5007-3p, hsa-miR-181b-5p, hsa-miR-186-3p, hsa-miR-219b-3p, hsa-miR-1197, hsa-miR-6831-5p, hsa-miR-7157-5p, hsa-miR-125a-5p, hsa-miR-4476, hsa-miR-135b-3p, hsa-miR-623,
hsa-miR-4308, hsa-miR-19b-3p, hsa-miR-6811-5p, hsa-miR-10b-5p, hsa-miR-548o-3p, hsa-miR-7843-5p, hsa-miR-3609, hsa-miR-8080, hsa-miR-6124, hsa-miR-4441, hsa-miR-637, hsa-miR-574-5p, hsa-miR-4632-5p, hsa-miR-194-3p, hsa-miR-4468, hsa-miR-6795-5p, hsa-miR-3689b-3p, hsa-miR-557, hsa-miR-548aj-5p, hsa-miR-122-5p, hsa-miR-603, hsa-miR-34c-5p, hsa-miR-381-3p, hsa-miR-2054, hsa-miR-8085,
hsa-miR-7110-3p, hsa-miR-7856-5p, hsa-miR-4269, hsa-miR-526b-3p, hsa-miR-890, hsa-miR-636, hsa-miR-4464, hsa-miR-627-3p, hsa-miR-4524b-3p, hsa-miR-6867-5p, hsa-miR-6511a-5p, hsa-miR-4738-3p, hsa-miR-27b-3p, hsa-miR-3915, hsa-miR-92a-2-5p, hsa-miR-3150a-3p, hsa-miR-4769-3p, hsa-miR-372-3p, hsa-miR-6800-5p, hsa-miR-1260b, hsa-miR-4775, hsa-miR-374a-5p, hsa-miR-130b-3p, hsa-miR-4753-3p, hsa-miR-18a-3p,
hsa-miR-4465, hsa-miR-1282, hsa-miR-3124-3p, hsa-miR-27a-3p, hsa-miR-4650-5p, hsa-miR-384, hsa-miR-6833-3p, hsa-miR-320b, hsa-miR-6086, hsa-miR-613, hsa-miR-939-5p, hsa-miR-4751, hsa-miR-6812-5p, hsa-miR-766-3p, hsa-miR-1253, hsa-miR-4720-3p, hsa-miR-4781-3p, hsa-miR-4797-5p, hsa-miR-100-5p, hsa-miR-507, hsa-miR-17-3p, hsa-miR-10a-5p, hsa-miR-3943, hsa-miR-9500, hsa-miR-6792-3p,
hsa-miR-140-5p, hsa-miR-409-3p, hsa-miR-6757-3p, hsa-miR-590-5p, hsa-miR-7106-5p, hsa-miR-223-3p, hsa-miR-4282, hsa-miR-4280, hsa-miR-539-3p, hsa-miR-17-5p, hsa-miR-6752-3p, hsa-miR-6815-3p, hsa-miR-3923, hsa-miR-494-3p, hsa-miR-186-5p, hsa-miR-302a-3p, hsa-miR-648, hsa-miR-6814-5p, hsa-miR-1909-3p, hsa-miR-548x-3p, hsa-miR-615-5p, hsa-miR-4691-5p, hsa-miR-6799-5p, hsa-miR-3689a-3p, hsa-miR-221-3p,
hsa-miR-675-5p, hsa-let-7i-5p, hsa-miR-5694, hsa-miR-519d-5p, hsa-miR-1178-5p, hsa-miR-545-5p, hsa-miR-548g-3p, hsa-miR-4761-5p, hsa-miR-7-1-3p, hsa-miR-383-3p, hsa-miR-6760-5p, hsa-miR-4659a-3p, hsa-miR-6512-3p, hsa-miR-6882-5p, hsa-miR-1185-2-3p, hsa-miR-1248, hsa-miR-375-3p, hsa-miR-5693, hsa-miR-505-3p, hsa-miR-1292-3p, hsa-miR-548j-3p, hsa-miR-519c-3p, hsa-miR-3675-3p, hsa-miR-4742-3p, hsa-miR-5011-3p,
hsa-miR-6742-5p, hsa-miR-5582-3p, hsa-miR-3612, hsa-miR-9-5p, hsa-miR-126-3p, hsa-miR-5581-5p, hsa-miR-619-3p, hsa-miR-4784, hsa-miR-30a-3p, hsa-miR-6516-5p, hsa-miR-95-5p, hsa-miR-608, hsa-miR-6782-5p, hsa-miR-450b-5p, hsa-miR-4450, hsa-miR-339-5p, hsa-miR-7854-3p, hsa-miR-3190-5p, hsa-miR-548am-3p, hsa-miR-6824-5p, hsa-miR-548ah-3p, hsa-miR-552-5p, hsa-miR-6766-5p, hsa-miR-1910-3p, hsa-miR-199a-3p,
hsa-miR-15a-5p, hsa-miR-4664-5p, hsa-miR-520h, hsa-miR-449b-3p, hsa-miR-548ah-5p, hsa-let-7b-5p, hsa-miR-4708-3p, hsa-miR-3122, hsa-miR-6825-5p, hsa-miR-4763-3p, hsa-miR-214-5p, hsa-miR-139-5p, hsa-miR-6819-5p, hsa-miR-495-3p, hsa-miR-4640-5p, hsa-miR-4668-5p, hsa-miR-4746-3p, hsa-miR-200b-3p, hsa-miR-5195-3p, hsa-miR-4703-5p, hsa-miR-6513-5p, hsa-miR-548u, hsa-miR-3614-5p, hsa-miR-4722-5p, hsa-miR-6509-5p,
hsa-miR-455-3p, hsa-miR-7111-5p, hsa-miR-548e-3p, hsa-miR-363-3p, hsa-miR-7111-3p, hsa-miR-4723-5p, hsa-miR-6738-5p, hsa-miR-1285-3p, hsa-miR-6722-5p, hsa-miR-4659b-3p, hsa-miR-7154-3p, hsa-miR-7703, hsa-miR-210-3p, hsa-miR-5700, hsa-miR-4697-3p, hsa-miR-599, hsa-miR-6888-5p, hsa-miR-4297, hsa-miR-4789-5p, hsa-miR-548aj-3p, hsa-miR-142-3p, hsa-miR-6893-5p, hsa-miR-16-5p, hsa-miR-935, hsa-miR-1304-5p,
hsa-miR-6817-3p, hsa-miR-3942-5p, hsa-miR-195-5p, hsa-miR-362-3p, hsa-miR-4302, hsa-miR-1236-3p, hsa-miR-7-2-3p, hsa-miR-6131, hsa-miR-7845-5p, hsa-miR-5585-3p, hsa-miR-6879-5p, hsa-miR-4726-3p, hsa-miR-32-5p, hsa-miR-4436b-3p, hsa-miR-23b-3p, hsa-miR-4277, hsa-miR-6768-5p, hsa-miR-4645-5p, hsa-miR-6860, hsa-miR-6852-3p, hsa-miR-4695-5p, hsa-miR-6758-5p, hsa-miR-3942-3p, hsa-miR-103b, hsa-miR-6769a-3p,
hsa-miR-5004-5p, hsa-miR-6872-3p, hsa-miR-7152-3p, hsa-miR-6508-5p, hsa-miR-766-5p, hsa-miR-6785-5p, hsa-miR-4270, hsa-miR-6856-3p, hsa-miR-1260a, hsa-miR-520a-3p, hsa-miR-5706, hsa-miR-30a-5p, hsa-miR-30e-5p, hsa-miR-4503, hsa-miR-6873-5p, hsa-miR-3714, hsa-miR-744-5p, hsa-miR-5583-5p, hsa-miR-106b-5p, hsa-miR-4274, hsa-miR-302b-3p, hsa-miR-6847-5p, hsa-miR-4276, hsa-miR-6504-5p, hsa-miR-4446-5p,
hsa-miR-548x-5p, hsa-miR-490-3p, hsa-miR-5572, hsa-miR-7156-3p, hsa-miR-3658, hsa-miR-335-3p, hsa-miR-30d-5p, hsa-miR-296-5p, hsa-miR-4423-3p, hsa-let-7b-3p, hsa-miR-4430, hsa-miR-6883-5p, hsa-miR-939-3p, hsa-miR-548ae-3p, hsa-miR-6780a-3p, hsa-miR-6819-3p, hsa-miR-4778-3p, hsa-miR-3667-3p, hsa-miR-612, hsa-miR-144-3p, hsa-miR-646, hsa-miR-4429, hsa-miR-212-3p, hsa-miR-4673, hsa-miR-361-5p,
hsa-miR-633, hsa-miR-1827, hsa-miR-3187-5p, hsa-miR-23c, hsa-miR-1207-5p, hsa-miR-6854-5p, hsa-miR-4774-5p, hsa-miR-5194, hsa-miR-6894-3p, hsa-miR-5692b, hsa-miR-211-5p, hsa-miR-4319, hsa-miR-5192, hsa-miR-6130, hsa-miR-3675-5p, hsa-miR-5586-3p, hsa-miR-4712-5p, hsa-miR-200c-3p, hsa-miR-4279, hsa-miR-30c-5p, hsa-miR-320c, hsa-miR-500b-3p, hsa-miR-135a-3p, hsa-miR-1911-3p, hsa-miR-450b-3p,
hsa-miR-6842-3p, hsa-miR-149-3p, hsa-miR-4786-3p, hsa-miR-6849-3p, hsa-miR-6829-5p, hsa-miR-93-3p, hsa-miR-488-3p, hsa-miR-133a-5p, hsa-miR-769-3p, hsa-miR-150-5p, hsa-miR-5582-5p, hsa-miR-140-3p, hsa-miR-5189-5p, hsa-miR-20b-5p, hsa-miR-7113-3p, hsa-miR-6727-3p, hsa-miR-4689, hsa-miR-520c-3p, hsa-miR-4793-3p, hsa-miR-4755-5p, hsa-miR-5697, hsa-miR-3163, hsa-miR-129-5p, hsa-let-7c-5p, hsa-miR-5688,
hsa-miR-181b-2-3p, hsa-miR-3619-5p, hsa-miR-6836-5p, hsa-miR-6129, hsa-miR-512-3p, hsa-miR-135a-5p, hsa-miR-98-3p, hsa-miR-8485, hsa-miR-25-3p, hsa-miR-4644, hsa-miR-208a-5p, hsa-miR-8055, hsa-miR-1233-5p, hsa-miR-3941, hsa-miR-590-3p, hsa-miR-23a-3p, hsa-miR-320d, hsa-miR-135b-5p, hsa-miR-3681-3p, hsa-miR-99a-5p, hsa-miR-6840-3p, hsa-miR-875-3p, hsa-miR-302d-3p, hsa-miR-6811-3p, hsa-miR-3202,
hsa-miR-4768-3p, hsa-miR-6801-3p, hsa-miR-98-5p, hsa-miR-526b-5p, hsa-miR-141-5p, hsa-miR-942-5p, hsa-miR-6728-3p, hsa-miR-92a-3p, hsa-miR-302c-3p, hsa-miR-424-5p, hsa-miR-29b-1-5p, hsa-miR-759, hsa-miR-363-5p, hsa-miR-132-3p, hsa-miR-3133, hsa-miR-1277-5p, hsa-miR-5705, hsa-miR-223-5p, hsa-miR-4423-5p, hsa-miR-410-3p, hsa-miR-630, hsa-miR-4537, hsa-miR-4519, hsa-miR-6083, hsa-miR-5584-3p,
hsa-miR-376c-3p, hsa-let-7a-5p, hsa-miR-519d-3p, hsa-miR-4524a-3p, hsa-miR-6747-5p, hsa-miR-130a-5p, hsa-miR-6515-3p, hsa-miR-6127, hsa-miR-4760-5p, hsa-miR-519a-3p, hsa-miR-106a-5p, hsa-let-7a-2-3p, hsa-miR-30e-3p, hsa-miR-520b-3p, hsa-miR-4721, hsa-miR-548f-3p, hsa-miR-4478, hsa-miR-650, hsa-miR-922, hsa-miR-1324, hsa-miR-342-3p, hsa-miR-4257, hsa-miR-4306, hsa-miR-181a-5p, hsa-miR-6749-3p,
hsa-miR-761, hsa-miR-141-3p, hsa-miR-4528, hsa-miR-7161-5p, hsa-miR-6809-3p, hsa-miR-6832-5p, hsa-miR-6807-5p, hsa-miR-15b-5p, hsa-miR-6783-5p, hsa-miR-4722-3p, hsa-miR-520e-3p, hsa-miR-3924, hsa-miR-302e, hsa-miR-6797-5p, hsa-miR-516b-3p, hsa-miR-6875-3p, hsa-miR-96-5p, hsa-miR-3909, hsa-miR-6895-5p, hsa-miR-4328, hsa-miR-5087, hsa-miR-5587-5p, hsa-miR-148b-3p, hsa-miR-584-3p, hsa-miR-5186,
hsa-miR-21-5p, hsa-miR-4252, hsa-miR-335-5p, hsa-miR-548c-3p, hsa-miR-5193, hsa-miR-361-3p, hsa-miR-892a, hsa-miR-6511b-5p, hsa-miR-6132, hsa-miR-21-3p, hsa-miR-382-3p, hsa-miR-5698, hsa-miR-539-5p, hsa-miR-5006-3p, hsa-miR-515-5p, hsa-miR-302a-5p, hsa-miR-4728-5p, hsa-miR-4312, hsa-miR-342-5p, hsa-miR-4699-3p, hsa-miR-1321, hsa-miR-4755-3p, hsa-miR-329-5p, hsa-miR-497-5p, hsa-miR-1-3p,
hsa-miR-3665, hsa-miR-3936, hsa-miR-6731-5p, hsa-miR-152-3p, hsa-miR-6514-3p, hsa-miR-5088-3p, hsa-miR-182-5p, hsa-miR-34b-3p, hsa-miR-6791-5p, hsa-miR-7704, hsa-miR-124-3p, hsa-miR-7162-5p, hsa-miR-7977, hsa-miR-1305, hsa-miR-93-5p, hsa-miR-128-3p, hsa-miR-8061, hsa-miR-10b-3p, hsa-miR-107, hsa-miR-4651, hsa-miR-4635, hsa-miR-3685, hsa-miR-3148, hsa-miR-190a-3p, hsa-miR-511-3p,
hsa-miR-1237-3p, hsa-miR-4530, hsa-miR-7843-3p, hsa-miR-30c-2-3p, hsa-miR-148a-3p, hsa-miR-6763-5p, hsa-miR-145-5p, hsa-miR-545-3p, hsa-miR-1307-3p, hsa-miR-5707, hsa-miR-3173-3p, hsa-miR-1343-5p, hsa-miR-6876-5p, hsa-miR-940, hsa-miR-4650-3p, hsa-miR-4260, hsa-miR-744-3p, hsa-miR-196a-5p, hsa-miR-297, hsa-miR-1226-5p, hsa-miR-6809-5p, hsa-miR-6731-3p, hsa-miR-4666a-3p, hsa-miR-4446-3p, hsa-miR-4715-3p,
hsa-miR-5692a, hsa-miR-6788-5p, hsa-miR-4505, hsa-miR-1283, hsa-miR-1249-5p, hsa-miR-6780a-5p, hsa-miR-1301-3p, hsa-miR-3140-3p, hsa-miR-6870-5p, hsa-miR-516a-3p, hsa-miR-6721-5p, hsa-miR-877-5p, hsa-miR-4748, hsa-miR-377-5p, hsa-miR-6133, hsa-miR-6844, hsa-miR-4694-3p, hsa-miR-508-5p, hsa-miR-378g, hsa-miR-6877-3p, hsa-miR-6834-5p, hsa-miR-6777-3p, hsa-miR-155-5p, hsa-miR-300, hsa-miR-6073,
hsa-miR-4731-5p, hsa-miR-520d-3p, hsa-miR-29b-3p, hsa-miR-27a-5p, hsa-miR-194-5p, hsa-miR-146b-5p, hsa-miR-24-3p, hsa-miR-4735-5p, hsa-miR-877-3p, hsa-miR-2681-5p, hsa-miR-7160-5p, hsa-miR-329-3p, hsa-miR-670-3p, hsa-miR-367-3p, hsa-miR-3674, hsa-miR-657, hsa-miR-4714-3p, hsa-miR-4325, hsa-miR-576-5p, hsa-miR-3677-5p, hsa-miR-6505-3p, hsa-miR-7155-5p, hsa-miR-3929, hsa-miR-4739, hsa-miR-425-5p,
hsa-miR-6810-3p, hsa-miR-196a-3p, hsa-miR-6756-3p, hsa-miR-4281, hsa-miR-30b-3p, hsa-miR-3177-5p, hsa-miR-649, hsa-miR-767-5p, hsa-miR-369-3p, hsa-miR-6858-5p, hsa-miR-26a-5p, hsa-miR-302c-5p, hsa-miR-486-3p, hsa-miR-1299, hsa-miR-9-3p, hsa-miR-6756-5p, hsa-miR-6722-3p, hsa-miR-136-5p, hsa-miR-8089, hsa-miR-5196-3p, hsa-let-7a-3p, hsa-miR-4436b-5p, hsa-miR-3692-3p, hsa-miR-3064-3p, hsa-miR-125b-5p,
hsa-miR-1250-3p, hsa-miR-4318, hsa-miR-3927-3p, hsa-miR-3175, hsa-miR-3179, hsa-miR-4767, hsa-miR-6808-5p, hsa-miR-4726-5p, hsa-miR-4533, hsa-miR-5047, hsa-miR-205-3p, hsa-miR-6754-5p, hsa-miR-6720-5p, hsa-miR-379-5p, hsa-miR-3529-5p, hsa-miR-185-5p, hsa-miR-6501-5p, hsa-miR-1296-3p, hsa-miR-3152-3p, hsa-miR-6868-3p, hsa-miR-6770-5p, hsa-miR-561-3p, hsa-miR-4284, hsa-miR-193b-5p, hsa-miR-3064-5p,
hsa-miR-4286, hsa-miR-3913-5p, hsa-miR-873-5p, hsa-miR-1323, hsa-miR-577, hsa-miR-20a-5p, hsa-miR-4727-5p, hsa-miR-4693-5p, hsa-miR-149-5p, hsa-miR-3652, hsa-miR-1182, hsa-miR-4700-5p, hsa-miR-5011-5p, hsa-miR-4793-5p, hsa-miR-3622a-3p, hsa-miR-206, hsa-miR-6764-5p, hsa-miR-4698, hsa-miR-3926, hsa-miR-5680, hsa-miR-5571-5p, hsa-miR-6735-5p, hsa-miR-7705, hsa-miR-6887-5p, hsa-miR-7114-5p,
hsa-miR-3689e, hsa-miR-548az-3p, hsa-miR-218-5p, hsa-miR-208b-5p, hsa-miR-605-5p, hsa-miR-4768-5p, hsa-miR-345-3p, hsa-miR-6739-5p, hsa-miR-181d-5p, hsa-miR-5196-5p, hsa-miR-6891-5p, hsa-miR-548ac, hsa-miR-6728-5p, hsa-miR-5690, hsa-miR-6737-5p, hsa-miR-26b-5p, hsa-miR-214-3p, hsa-miR-3689a-5p, hsa-miR-485-3p, hsa-miR-320e, hsa-miR-4311, hsa-miR-30b-5p, hsa-miR-548a-3p, hsa-miR-3166, hsa-miR-6792-5p,
hsa-miR-1245b-3p, hsa-miR-374b-5p, hsa-miR-1915-3p, hsa-miR-6128, hsa-miR-4747-5p, hsa-miR-8062, hsa-miR-519b-3p, hsa-miR-3616-3p, hsa-miR-519e-5p, hsa-let-7g-3p, hsa-miR-122b-3p, hsa-miR-5094, hsa-miR-4799-5p, hsa-miR-1297, hsa-miR-4263, hsa-miR-192-5p, hsa-miR-665, hsa-miR-4490, hsa-miR-34a-5p, hsa-miR-660-3p, hsa-miR-6736-3p, hsa-miR-5787, hsa-miR-215-5p, hsa-miR-449a, hsa-miR-6765-3p,
hsa-miR-4324, hsa-miR-203a-3p, hsa-miR-143-5p, hsa-miR-6804-5p, hsa-miR-615-3p, hsa-miR-6715b-5p, hsa-miR-5683, hsa-miR-548z, hsa-miR-302f, hsa-miR-18a-5p, hsa-miR-595, hsa-miR-4292, hsa-miR-770-5p, hsa-miR-6873-3p, hsa-miR-548d-3p, hsa-miR-181c-5p, hsa-miR-6890-3p, hsa-miR-6878-5p, hsa-miR-513a-5p, hsa-miR-4742-5p, hsa-miR-532-5p, hsa-miR-3622b-3p, hsa-miR-3680-3p, hsa-miR-548h-3p, hsa-let-7f-2-3p,
hsa-miR-1238-3p, hsa-miR-222-3p, hsa-miR-6859-5p, hsa-miR-1914-5p, hsa-miR-6778-5p, hsa-miR-30c-1-3p, hsa-miR-130b-5p, hsa-miR-1972, hsa-miR-887-5p, hsa-miR-4314, hsa-miR-4732-3p, hsa-miR-6740-5p, hsa-miR-103a-3p, hsa-miR-3682-3p, hsa-miR-4326, hsa-miR-3149, hsa-miR-216a-3p, hsa-miR-548bb-3p, hsa-miR-3127-3p, hsa-miR-4291, hsa-miR-3689f, hsa-miR-6745, hsa-miR-516b-5p, hsa-miR-32-3p, hsa-miR-3944-5p,
hsa-miR-3928-3p, hsa-miR-3689b-5p, hsa-miR-6077, hsa-miR-4510, hsa-miR-6802-5p, hsa-miR-4474-3p, hsa-miR-4310, hsa-miR-1277-3p, hsa-miR-411-5p, hsa-miR-548aw, hsa-miR-1245b-5p, hsa-miR-134-3p, hsa-miR-204-5p, hsa-miR-4262, hsa-miR-3916, hsa-miR-5580-5p, hsa-miR-4645-3p, hsa-miR-4469, hsa-miR-944, hsa-miR-7-5p, hsa-miR-127-5p, hsa-miR-4667-5p, hsa-miR-4763-5p, hsa-miR-1914-3p, hsa-let-7f-1-3p,
hsa-miR-373-3p, hsa-miR-6134, hsa-miR-5695, hsa-miR-3689c, hsa-miR-19a-3p, hsa-miR-548g-5p, hsa-miR-153-5p, hsa-miR-374a-3p
